arachidonate 12(S)-lipoxygenase activity
Sus scrofa, Gene Ontology annotations

Catalysis of the reaction: arachidonate + O2 = (5Z,8Z,10E,12S,14Z)-12-hydroperoxyicosa-5,8,10,14-tetraenoate.

Identifier: GO:0004052
Parent terms: is a oxidoreductase activity, acting on single donors with incorporation of molecular oxygen, incorporation of two atoms of oxygen
Aspect: molecular function
Evidence codes: IBA biological aspect of ancestor; IDA direct assay; IEA electronic annotation

Genes annotated directly (6):
- ALOX12 (arachidonate 12-lipoxygenase, 12S type): enables, IEA; IBA
- ALOX12B (arachidonate 12-lipoxygenase, 12R type): enables, IBA; IEA
- ALOX15 (arachidonate 15-lipoxygenase): enables, IDA PMID:17493578; IDA PMID:18311922; IDA PMID:8305485; IEA; 1 more
- ALOX15B (arachidonate 15-lipoxygenase type B): enables, IEA
- ALOX5 (arachidonate 5-lipoxygenase): enables, IEA
- ALOXE3 (arachidonate lipoxygenase 3): enables, IEA
